Organism: Homo sapiens
Source: Enrichr library Rummagene transcription factors
Set type: gene sets mined from supplementary tables of open-access papers
Resource: https://rummagene.com/

Genes (39):
- TACO1 (translational activator of cytochrome c oxidase I)
- STK38L (serine/threonine kinase 38 like)
- TM9SF1 (transmembrane 9 superfamily member 1)
- SVIL (supervillin)
- TATDN2 (TatD DNase domain containing 2)
- THOC5 (THO complex subunit 5)
- SPIN4 (spindlin family member 4)
- TP53 (tumor protein p53)
- TCF25 (TCF25 ribosome quality control complex subunit)
- SLC25A13 (solute carrier family 25 member 13)
- SQSTM1 (sequestosome 1)
- TPP1 (tripeptidyl peptidase 1)
- TSC1 (TSC complex subunit 1)
- SUZ12 (SUZ12 polycomb repressive complex 2 subunit)
- TTC17 (tetratricopeptide repeat domain 17)
- TIMM44 (translocase of inner mitochondrial membrane 44)
- TENT2 (terminal nucleotidyltransferase 2)
- TJAP1 (tight junction associated protein 1)
- TFPT (TCF3 fusion partner)
- SLC2A1 (solute carrier family 2 member 1)
- TBL1XR1 (TBL1X/Y related 1)
- SLC39A7 (solute carrier family 39 member 7)
- SOCS6 (suppressor of cytokine signaling 6)
- TRAF6 (TNF receptor associated factor 6)
- SUPT3H (SPT3 homolog, SAGA and STAGA complex component)
- TK2 (thymidine kinase 2)
- TM9SF4 (transmembrane 9 superfamily member 4)
- SP3 (Sp3 transcription factor)
- GFUS (GDP-L-fucose synthase)
- TJP1 (tight junction protein 1)
- TUBB6 (tubulin beta 6 class V)
- SLC25A12 (solute carrier family 25 member 12)
- TADA1 (transcriptional adaptor 1)
- SON (SON DNA and RNA binding protein)
- TCP1 (t-complex 1)
- TRIM27 (tripartite motif containing 27)
- TCF3 (transcription factor 3)
- TCOF1 (treacle ribosome biogenesis factor 1)
- TSN (translin)

Set: PMC7526551-jciinsight-5-138117-s194.docx-0-SKIL SKIL
Study: PMC7526551
